Organism: Bos taurus
Source: Gene Ontology annotations
Aspect: biological process
Evidence codes: IEA electronic annotation

Genes annotated directly (1):
- ERCC1 (ERCC excision repair 1, endonuclease non-catalytic subunit): involved in, IEA

GO term: positive regulation of t-circle formation
Any process that activates or increases the frequency, rate or extent of t-circle formation.
Identifier: GO:1904431
Synonyms: positive regulation of telomeric circle formation; up regulation of t-circle formation; up regulation of telomeric circle formation; up-regulation of t-circle formation; up-regulation of telomeric circle formation; upregulation of t-circle formation
Parent terms: is a positive regulation of telomere maintenance; is a positive regulation of cellular component biogenesis; is a regulation of t-circle formation
Regulates: positively regulates t-circle formation
